Organism: Mus musculus
Source: MSigDB 2026.2.Mm, Mammalian Phenotype Ontology

Members (709):
Rhof, Xrcc5, Lnx1, Hoxa5, Acbd5, Dcstamp, Cd44, Ccdc92, Olah, Abcd2, Ndufs4, Sgpl1, Lrrk2, Klrb1, C3, Mitf, Bcl10, Cd207, Ppard, Plat, Spns2, Spi1, Mapkapk2, Cftr, Bcl6,
Rag2, P2rx7, Suco, Cartpt, Atp6v1h, Sh2d3c, Pdk4, Tnfsf15, Fam72a, Inpp4b, Myb, Impg2, Tspan9, Mycl, Cxcr2, Dlk1, N4bp1, Il13, Atm, Igll1, Cd19, Clec2d, Cers6, Icam1, Prkdc,
Ighg2c, Tnfrsf13b, Niban3, Pmepa1, Siglec1, Ccr4, Fos, Gba1, Aire, Pik3cd, Igf2, Clta, Arsa, Sugct, Flt3, Ptn, Lmbr1l, Aldh1l2, Batf3, Entpd5, Ngfr, Rfx5, Ercc8, Prkag1, Zdhhc2,
Cp, Ighg1, Nfkb1, Dtx1, Spic, Bhlhe41, Gapt, Tmem178, Ins2, Traf3ip2, Gulo, Hfe, Ocstamp, Hmox1, Hax1, Nub1, Git2, Il18bp, Socs1, Hjv, Trib2, Rel, Farp2, Sgms2, Dll1,
Tmprss6, Nxnl1, Micu1, Jak3, Adgrg3, Polb, Mfap2, Msi2, Lif, Gab2, Ager, Mmp9, Pld4, Dkk2, Rho, Pgr, Blnk, Zfp574, Itk, Mtor, Sftpd, Thra, Tcirg1, Rragc, Ccr2,
Gpr55, Psap, St6gal1, Mc4r, Slc48a1, Ccn3, Fcer1g, Wwox, S1pr2, Plekhm1, Gns, Mpz, Abcg1, Nfe2, Nlrp1a, Ankrd11, Zbtb46, Lifr, Cd40lg, Tmem268, Csf2, Riox2, Irak3, Cnn2, Il18,
Naglu, Galc, Apc, Prox1, Stk4, Cd22, Litaf, Camp, Rinl, Grn, Gjc2, Bcl11a, Fcmr, Dph6, Il2rg, Dock2, Npffr2, Lepr, Tnfrsf1b, Mir338, Trem2, Tgfb1, Gulp1, Lgals3, Cxcl14,
Tbrg1, Fcamr, Clp1, Ackr3, Rras2, Mir122, Il1rn, Pcdh7, Ada, Tox2, Ido1, Ociad1, Hspg2, Flt3l, Lrp5, Lyn, Ccr7, Tnfaip3, Ighm, Mfng, Dapp1, Fasl, Mir155, Duoxa2, Kcnk13,
Ifih1, Cd6, Plcl2, Nfkb2, Sik3, Dock10, Tg, Itgb3, Il4, Plekho2, Rsph9, Prkcb, Ets1, Zdhhc13, Rgs1, Prkcd, Npc1, Slc33a1, Avpr1a, App, Pcsk1, Npy1r, Esr1, Parl, Pgm3,
Wbp1l, Prkce, Il17rb, Msx2, Dock11, Snca, Irf8, Slc20a2, Eps15, Fgfr4, Gnptab, Pik3r1, Ikzf1, Col10a1, Fnip1, Trpm4, Ikzf3, Ccr5, Shcbp1, Htt, Il20ra, Cd47, Postn, Ptprc, Hoxb8,
Nkx2-3, 1700016L21Rik, Nlrp3, Sumf1, Sostdc1, Trappc9, Atp2a2, Slc9a6, Ltb, Cyp19a1, Unc93b1, Arhgef1, Rarres2, Bmal1, Mfsd8, Tmem64, Dicer1, Oscar, Zeb1, Agtrap, Abcg8, Timp2, Id1, Myd88, Ptgs2,
Sh2b2, Camk4, Bmf, Lgr5, Pex7, Tnfrsf11b, Wdfy4, Slamf9, Hspa12a, Rela, Glmp, C1qtnf4, Pkn1, Klhl14, Icos, Itgax, Cd84, Was, Pepd, Il6, Cd209b, Btk, Tyk2, Oxsr1, Il2,
Spink14, Klhl6, Gimap1, Mdga2, Galnt1, Spp1, Cmklr1, Prelp, Tlr7, Adam8, Ebi3, Il5ra, Msmp, Adipoq, Irf4, Cd72, Plp1, B3gnt6, Fam210a, Golga2, Map3k14, Setx, Birc3, Ms4a1, Il7r,
Ppt1, Arsg, Cstb, Ttc7, Ncf2, Scyl1, Adrb2, Dok3, Mdk, Uaca, Mepe, Ptprj, Lyst, C5ar1, Fam3d, Slc4a2, Lrrk1, Ptpn22, Csf2ra, Sppl2a, Rnf213, Cln3, Csf1, Ldlr, Xdh,
Thrb, Lilrb4a, Sirt7, Dck, Xcr1, Ptger4, Cog6, Limd1, Sfn, Cd200, Inpp5d, Mavs, Cr2, Nlrp10, Pik3cg, Sart1, Tgm2, Slc6a8, Tnfrsf1a, Arhgap45, Zc3h12c, Paxx, Dmp1, Ciita, Gpc3,
Il2rb, Lrrc8a, Bach2, Ctsk, Chi3l1, Tm4sf19, Il10, Wipf1, Cd302, Hivep3, Apoe, Runx1, Tmem127, Hsd17b4, Dclre1c, Mir592, Iapp, Scarb2, Hbs1l, Prss16, Cd79a, Parp14, Mir150, Pthlh, Runx2,
Pnp, Ptpn2, Nos1, Cyp27b1, Adgrf5, Susd4, Nup35, Traf6, Ftx, Tcf7, Aicda, Dnm2, Lancl2, Bst1, Tarm1, Ifngr1, Stat1, Pdcd1, Sparc, Drd2, Smpdl3b, Trib1, Pik3ap1, Myoz1, Bcl3,
C3ar1, Tnfrsf13c, Fam161a, Tob2, Sfrp4, Themis, Myct1, Sh3bp2, Fgl2, Ctbs, Cd5, Pclaf, Clec4e, Itgb6, Azi2, Rin3, Cyld, Siglech, Il4ra, Lipa, Tnfsf11, Hgsnat, Clec4d, Vps35, Ticam1,
Sh2d1a, Mir142hg, Manba, Il15, Fblim1, Pdia6, Hpse, Chd9, Rac2, Sctr, Pla2g15, Thbs4, Il6st, Soat1, Slc25a17, Fcgr2b, Plpp6, Kcna5, Wrn, Tlr8, Lacc1, Rab33b, Itgb2, Pfdn1, Ncor2,
Rhobtb1, Irf1, Neu1, Il36g, Trpv5, Npr3, Csf1r, Slc29a3, F2rl1, Itln1, Tardbp, Dpp4, Clec4a2, Rag1, Pstpip2, Syk, Cx3cr1, Fam3a, Ptger2, Vcp, Idh2, Tnf, Mmp2, Arhgap15, Tcf3,
Npy2r, Abcd1, Gt(ROSA)26Sor, Hcst, Gpr101, Cntf, Ydjc, Klra17, Ank, Ano5, Fcgr1, Ahr, Mgl2, Tusc2, Tnfsf14, Son, C1qtnf7, Dpp3, Irs1, Pirb, Tnfaip8l2, Snx10, Esrra, Rgs13, Nfkbid,
Gimap5, Tlr4, Nfkbib, Vav1, Ly6a, Fas, Vdr, Lcn2, Nod2, Cd79b, Tyrobp, Notch2, Slc25a46, Il34, Tspan2, Zfp467, Ecsit, Gjd4, Usp21, Ebf1, Qprt, Marchf1, Ppt2, Xcl1, Lamp3,
Nfe2l2, Ltbr, Cdh17, Cxcl13, Cav1, Kl, Kmt2e, Npc2, Cd81, Lmna, Cd83, Rassf2, Zbtb1, Atp7b, Ogg1, Cnot3, Ercc6, Tle4, Gpr68, Efhd2, Bcl2l11, Fli1, Malt1, Steap4, Zfp106,
Dock8, Fam76b, Card11, Lta, Pth, Arpc1b, Ccr6, Il21, Rras, Elmo1, Kdelr1, Sqstm1, Ikbkb, Mexis, Smpd1, Ms4a7, Nos2, Plet1, Echs1, Bbln, Rad50, Pax5, Slc15a3, Gsn, Abhd12,
Batf, Gpr183, Selenow, Ptpn6, Plcg2, Tnip1, Arid3a, Notch3, Siglec15, Relb, Gata1, Klf15, Ggt1, Lep, Rb1, Xylt1, Cd274, Ifitm5, Epg5, Pou2f2, Sod1, Magt1, Epsti1, Nedd9, Kitl,
Prph2, Foxo6, Foxp3, Cd82, Idua, Diaph1, Rorc, Mtnr1a, Lyz2, Itgam, Rnase2a, Mmd, Maml1, Asah1, C4b, Cldn18, Ctsl, Mapt, Rgs10, Sbno2, Arhgap17, Nwd1, Runx3, Vps13a, Mir210,
Trpm2, Gpa33, Clcn7, Nfkbia, Chsy1, Fosl2, Ccbe1, Rasgrp1, Man2b1, Bcs1l, Cd40, 1600014C10Rik, Atp11c, Lair1, Acp2, Tnfrsf11a, Nr3c1, Bank1, Ifnb1, Il1rl2, Gm5544, Lsp1, Jdp2, Ifnar1, Hr,
Tnfsf13b, Cd59a, Hck, Samsn1, Ctsd, Pla2g2d, Ibsp, Siglecg, Stat2, Adar, Sema4d, Fgfr3, Atp1a3, Sash3, Ccl2, Cebpb, Egr1, Atp6v0d2, Stard7, Mefv, Ercc2, Maea, Gmds, Cd68, Adgre1,
Il5, Cemip, Gramd4, Ptpre, Akr1a1, Ccr1, Asl, Wdr1, Fpr2

Set: MP_ABNORMAL_PROFESSIONAL_ANTIGEN_PRESENTING_CELL_MORPHOLOGY
any structural anomaly of a cell capable of processing and presenting lipid and protein antigens to T cells in order to initiate an immune response
Exact source: MP:0008195
